Gene list: PMC3137974__F1
Species: Homo sapiens
Database: Harmonizome dataset PFOCR Pathway Figure Associations 2024
Description: Signal pathway activation by the main TLR and CLR receptors that detect Candida (Pathway Figure Optical Character Recognition, )
Study: PMC3137974
Link: https://pfocr.wikipathways.org/figures/PMC3137974__F1.html
Set type: pathway
Association: protein-pathway associations extracted from figures in published literature
Measurement: association by literature curation

Genes (15):
CARD9, IRAK2, IRAK4, IRF3, IRF5, IRF7, MAL, MALT1, MYD88, SYK, TLR2, TLR3, TLR4, TLR9, TRAF6
